# TG(22:2(13Z,16Z)/20:4(8Z,11Z,14Z,17Z)/o-18:0)

Organism: Homo sapiens
Source: Harmonizome dataset HMDB Metabolites of Enzymes
Set type: metabolite
Association: protein-metabolite associations by manual literature curation
Measurement: association by literature curation

Genes (34):
APOA5, DGAT1, PNLIP, LIPF, MOGAT3, APOC3, CPT1B, MTTP, LIPA, CEL, PNLIPRP1, PNPLA3, PNLIPRP2, SLC27A1, APOE, PLB1, APOB, DGAT2, APOA1, LIPG, MOGAT2, CD36, MGLL, MOGAT1, CPT1A,
LPL, CPT2, LIPE, CES1, APOA4, PNPLA4, P4HB, CETP, LIPC

Link: http://www.hmdb.ca/metabolites/HMDB54600
